Compounds and their targets, Probes & Drugs
Organism: Homo sapiens

CDK2-IN-13: CDK1 (cellular pActivity 4.92)
QR-6401: CDK1 (inhibitor; biochemical pActivity 7.66); CDK2 (inhibitor; biochemical pActivity 9.43)
AG-24322: CDK1 (inhibitor; drug target)
GW703087X: CDK10 (inhibitor; biochemical pActivity 5.81); EGFR (inhibitor; biochemical pActivity 6.48); ERBB2 (biochemical pActivity 7.89)
PP-C10: CDK12 (cellular pActivity 5.72)
PD215924: CDK12 (cellular pActivity 7.1)
BSJ-4-23: CDK12 (cellular pActivity 8.05)
PROTAC CDK12/13 Degrader-1: CDK12 (cellular pActivity 8.66); CRBN (cellular pActivity 8.66); CDK13 (cellular pActivity 8.68)
BSJ-4-116: CDK12 (degrader; biochemical pActivity 8.22; cellular pActivity 7.24)
PD170076: CDK13 (covalent)
PD170089: CDK13 (covalent)
PD170091: CDK13 (covalent)
PD170093: CDK13 (covalent)
PD170095: CDK13 (covalent)
PD170097: CDK13 (covalent)
PD170105: CDK13 (covalent)
YJZ5118: CDK13 (inhibitor; biochemical pActivity 7.58); CDK12 (inhibitor; biochemical pActivity 7.4)
PD167782: CDK14 (covalent)
PD167792: CDK14 (covalent)
PD167795: CDK14 (covalent)
PD167798: CDK14 (covalent)
PD167844: CDK14 (covalent)
PD168039: CDK14 (covalent)
PD168043: CDK14 (covalent)
PD168061: CDK14 (covalent)
PD168064: CDK14 (covalent)
PD168067: CDK14 (covalent)
PD168074: CDK14 (covalent)
PD168086: CDK14 (covalent)
PD168100: CDK14 (covalent)
PD168102: CDK14 (covalent)
PD168114: CDK14 (covalent)
PD168117: CDK14 (covalent)
PD168126: CDK14 (covalent)
PD168128: CDK14 (covalent)
PD168132: CDK14 (covalent)
PD168134: CDK14 (covalent)
PD168136: CDK14 (covalent)
PD168138: CDK14 (covalent)
PD168140: CDK14 (covalent)
